ANXIETY
Homo sapiens, Enrichr library GWAS Catalog 2025

Set type: genes mapped to variants associated with a trait
Resource: https://www.ebi.ac.uk/gwas

Genes (45):
WDPCP, MMS22L, BORCS7, RP1, GALNT10, NR4A2, DRD2, TSNARE1, AGBL1, DENND1B, UNC80, MAD1L1, DTD1, FCF1, ESR1, RPP21, PTCH1, MEGF9, PAFAH1B1, L3MBTL2, TRIM39, GRM8, TRPV6, AS3MT, ERI3,
PRRC2A, RBFOX1, GRIN2B, SNCA, TCEA2, ASMT, NOS1, ZNF804A, PRPF31, ZCCHC14, ELAVL2, PLCL2, XKR6, LRRIQ3, ASCC3, RHO, GLIS3, PBX2, FAM120A, ZDHHC5
